Organism: Homo sapiens
Source: Enrichr library Rummagene signatures
Set type: gene sets mined from supplementary tables of open-access papers
Resource: https://rummagene.com/

Labelled down (171):
FAT4, APOBEC3B, RNF128, CENPF, APOBEC3F, PLEKHA5, ZNF704, CD109, PDCD4, SLF2, CTSH, VWA8, LY6D, PCDH7, NEU1, PTPRZ1, PALMD, CREG2, FNIP1, FLCN, SLC26A2, NEMP1, WLS, UST, COL1A1,
RPL9, NPNT, ANK3, FKBP5, SFRP1, AQP3, NT5DC2, KCNMA1, STRBP, EEIG1, NANOS1, CCNA2, MN1, PDK4, PPDPF, APOBEC3D, PRCP, THBD, CEP55, CYBRD1, DST, TSC22D3, GCLC, KLHDC8B, HEG1,
TOP2A, KLHL21, IL6R, CD86, CREG1, ADD3, NID1, TBC1D8, PHTF2, GULP1, SULF2, NFIL3, FOXO1, SEMA3E, PUM2, GNS, PGRMC2, TGFB3, HSD17B3, FGFR2, SQSTM1, DSC2, TP53INP1, PPP4R3B, NUPR1,
CYRIA, VSNL1, ANKH, ACSL1, PROS1, GPSM2, SLC7A8, TNKS2, ELOVL4, CETN3, CHURC1, TFCP2L1, LRATD1, OLFML2A, NR2F2, EPHA4, MAP3K14, ALDH3A1, TCF4, NT5DC3, LCA5, NRP1, PBX1, FAM110C, SMAD5,
SPTLC3, TIMP3, DEK, CBR1, ZNF507, SLK, SOX6, PPARGC1A, CPA4, NR1D2, ERF, RPL17, MYLK, AHNAK2, CCN2, WDR81, DSG3, PRKACB, APOBEC3G, LPCAT3, CPT1A, PRSS23, MAF, RAB15, FAT2,
FYB1, PIK3R3, SLC15A2, ENDOD1, ZNF395, RAB30, SCP2, SLC35D1, CCND2, NMRK1, EXTL2, MTUS1, CKAP2, FGF1, WDHD1, CENPA, PER3, CYP4F3, SYNE1, MEF2A, CCDC14, DUSP10, SPARC, ABLIM1, KRT4,
LGALS8, VAV3, NIBAN1, IRF2BPL, PCYOX1, BACE1, DSC3, BLNK, APOBEC3H, EXPH5, PRODH, LXN, RAP1GAP, RBM20, DTD2, CLCA2, GPNMB, CTDSPL, TMEM50B, SORL1, NPTX1

Set: PMC8197616-mmc6.xlsx-miRNA-down Regulated DEGs netwo-Unnamed 1
Study: PMC8197616
